Organism: Mus musculus
Source: Mouse Genome Informatics, Mammalian Phenotype annotations of single-gene genotypes

Genes whose perturbation gives this phenotype (4):
- Nkx2-3 (NK2 homeobox 3): Nkx2-3<tm1Hha>/Nkx2-3<tm1Hha> PMID:10790368
- Tnf (tumor necrosis factor): Tnf<tm1Jods>/Tnf<tm1Jods> PMID:9368616; Tnf<tm1Gkl>/Tnf<tm1Gkl> PMID:16751399
- Ighm (immunoglobulin heavy constant mu): Ighm<tm1Cgn>/Ighm<tm1Cgn> PMID:15004164
- Ccr7 (C-C motif chemokine receptor 7): Ccr7<tm1Rfor>/Ccr7<tm1Rfor> PMID:10520991

Phenotype: abnormal spleen marginal sinus morphology
any structural anomaly of the border region surrounding the spleen B cell follicles and the periarteriolar lymphoid sheath (PALS) that separates it from the marginal zone that mediates lymphocyte entry into the white pulp from the blood
Identifier: MP:0002363
Synonyms: abnormal splenic marginal sinus morphology
Parent terms: is a abnormal spleen white pulp morphology
